# A0A126GW21 (part 3 of 3)

Organism: Homo sapiens
Source: GTRD 20.06
Method: at least one ChIP-seq meta-cluster of the factor in the promoter, -1000 to +100 bp from the transcription start site

Bound genes, continued:
PFKL, PFN1, PFN2, PFN4, PGAM1, PGAP1, PGAP2, PGAP3, PGBD1, PGBD2, PGD, PGF, PGGHG, PGGT1B, PGK1, PGLS, PGLS-DT, PGM2, PGP, PGRMC1, PGRMC2, PHACTR1, PHACTR2, PHACTR4, PHAX,
PHB1, PHC2, PHETA1, PHF1, PHF10, PHF11, PHF13, PHF20L1, PHF21A, PHF21B, PHF23, PHF7, PHKA2, PHKB, PHKG2, PHLDA1, PHLDA3, PHLDB1, PHOSPHO1, PHOSPHO2, PHPT1, PHRF1, PHTF2, PHYH, PHYKPL,
PI4K2A, PI4KB, PIAS2, PIAS3, PIAS4, PIBF1, PICART1, PIDD1, PIERCE1, PIERCE2, PIF1, PIGB, PIGBOS1, PIGC, PIGG, PIGH, PIGL, PIGM, PIGO, PIGO-AS1, PIGV, PIGW, PIGX, PIGZ, PIH1D2,
PIK3C2B, PIK3CA, PIK3CA-DT, PIK3CB, PIK3IP1, PIK3R1, PIK3R2, PIK3R4, PIKFYVE, PIM3, PIN4, PINK1, PINX1, PIP4K2B, PIP4P2, PIP5K1C, PIR, PISD, PITPNA-AS1, PITPNC1, PITPNM1, PITX1, PITX2, PJA1, PJA2,
PKD1, PKD2, PKM, PKMYT1, PKN1, PKN3, PKNOX2, PKNOX2-DT, PLA2G15, PLA2G4C, PLA2G4D, PLA2G4E, PLA2G4E-AS1, PLA2R1, PLAA, PLAAT3, PLAC8, PLAGL2, PLCB4, PLCD1, PLCD3, PLCH1, PLCXD1, PLCXD2, PLD2,
PLD3, PLD6, PLEC, PLEKHA1, PLEKHA5, PLEKHA8, PLEKHA8P1, PLEKHB2, PLEKHG1, PLEKHG2, PLEKHG3, PLEKHG5, PLEKHH1, PLEKHM3, PLEKHO1, PLEKHO2, PLGRKT, PLK2, PLK3, PLK5, PLOD3, PLPP5, PLPP6, PLS1, PLSCR1,
PLSCR3, PLXDC1, PLXND1, PMAIP1, PMEL, PMEPA1, PMP22, PMPCB, PMS2, PMS2CL, PMS2P3, PNCK, PNISR, PNKP, PNMA1, PNMA8A, PNN, PNO1, PNP, PNPLA2, PNPLA4, PNPLA6, PNPLA7, PNPLA8, PNPT1,
PNRC1, PNRC2, POC1A, POC1B-GALNT4, POC5, POFUT1, POFUT3, POGK, POGLUT1, POGZ, POLA1, POLB, POLD1, POLD3, POLD4, POLDIP3, POLE, POLE2, POLE3, POLE4, POLH, POLK, POLQ, POLR1A, POLR1F,
POLR1H, POLR1HASP, POLR2B, POLR2C, POLR2D, POLR2E, POLR2H, POLR2I, POLR2J3-UPK3BL2, POLR2J4, POLR2K, POLR2M, POLR3B, POLR3D, POLR3E, POLR3K, POM121, POMGNT1, POMGNT2, POMP, POMT1, POMT2, PON2, POP5, POP7,
POR, POT1, POU2F1, POU2F2, POU3F1, PPARD, PPARGC1B, PPAT, PPCDC, PPCS, PPDPF, PPEF1, PPFIA3, PPFIA4, PPFIBP1, PPFIBP2, PPHLN1, PPIA, PPIB, PPIC, PPID, PPIEL, PPIF, PPIG, PPIH,
PPIL2, PPIL3, PPIL4, PPIL6, PPIP5K2, PPM1A, PPM1B, PPM1D, PPM1F, PPM1G, PPM1J, PPM1K, PPM1K-DT, PPM1N, PPME1, PPOX, PPP1CC, PPP1R10, PPP1R11, PPP1R12A, PPP1R12C, PPP1R14B, PPP1R14C, PPP1R16A, PPP1R18,
PPP1R1A, PPP1R2, PPP1R21, PPP1R35, PPP1R37, PPP1R3D, PPP1R3E, PPP1R9A, PPP1R9B, PPP2CA, PPP2CB, PPP2R1A, PPP2R1B, PPP2R2A, PPP2R2D, PPP2R3B, PPP2R5A, PPP2R5B, PPP2R5C, PPP2R5D, PPP2R5E, PPP3R1, PPP4R1, PPP4R2, PPP4R3A,
PPP5D1P, PPP6C, PPP6R1, PPP6R3, PPRC1, PPT1, PPT2, PPT2-EGFL8, PRADC1, PRAF2, PRAG1, PRAME, PRAME-AS, PRCP, PRDM11, PRDM4, PRDM5, PRDM8, PRDX1, PRDX3, PRDX4, PRDX5, PREB, PRELID2, PRELID3A,
PRELID3B, PREX1, PRICKLE1, PRICKLE3, PRIM1, PRIM2, PRIMPOL, PRKAB1, PRKAB1-AS1, PRKAB2, PRKAG1, PRKAG2, PRKAR1A, PRKAR2A-AS1, PRKAR2B, PRKCG, PRKCSH, PRKCZ, PRKCZ-DT, PRKDC, PRKN, PRKX, PRMT1, PRMT2IP, PRMT5,
PRMT5-DT, PRMT7, PROCA1, PRODHLP, PRORSD1P, PROS1, PROSER1, PROSER3, PRPF18, PRPF19, PRPF31, PRPF40A, PRPF40B, PRPF6, PRPF8, PRPSAP1, PRPSAP2, PRR14, PRR36, PRRC2A, PRRC2C, PRRG1, PRRG2, PRRG4, PRRT1,
PRRT3, PRSS30P, PRTFDC1, PRTG, PRXL2A, PRXL2B, PRXL2C, PSAP, PSAT1, PSCA, PSEN1, PSEN2, PSENEN, PSMA1, PSMA2, PSMA3-AS1, PSMA4, PSMA6, PSMA7, PSMB1, PSMB3, PSMB4, PSMB6, PSMB7, PSMB9,
PSMC1, PSMC2, PSMC3IP, PSMC4, PSMC5, PSMD11, PSMD12, PSMD13, PSMD14, PSMD14-DT, PSMD6, PSMD9, PSME1, PSME2, PSME2P3, PSME3, PSMF1, PSMG2, PSMG3, PSMG3-AS1, PSORS1C1, PSPH, PSRC1, PSTK, PSTPIP2,
PTBP1, PTBP3, PTCD1, PTCD3, PTCH1, PTCH2, PTDSS2, PTEN, PTENP1, PTENP1-AS, PTGER4, PTGES2, PTGES2-DT, PTGES3, PTK2, PTK7, PTMA, PTP4A1, PTP4A2, PTPDC1, PTPN11, PTPN12, PTPN14, PTPN18, PTPN21,
PTPN9, PTPRA, PTPRB, PTPRE, PTPRG-AS1, PTPRN2, PTPRR, PTPRS, PTPRU, PTRH2, PUDP, PUF60, PUM1, PUM2, PUM3, PURA, PURB, PURPL, PUS10, PUS7L, PVT1, PWWP3A, PXDC1, PXK, PXMP2,
PXN, PXT1, PXYLP1, PYGL, PYGO1, PYROXD1, PYURF, QDPR, QKI, QRFP, QSER1, QSOX1, QTGAL, QTMAN, QTRT2, R3HCC1, R3HDM2, R3HDM2-DT, RAB11A, RAB11B, RAB11FIP1, RAB11FIP2, RAB11FIP3, RAB11FIP5, RAB14,
RAB15, RAB18, RAB1A, RAB26, RAB27A, RAB28, RAB29, RAB2B, RAB30, RAB30-DT, RAB32, RAB35, RAB39A, RAB3A, RAB3D, RAB3GAP1, RAB3IL1, RAB3IP, RAB3IP-DT, RAB4A, RAB4A-AS1, RAB4B, RAB5A, RAB5B, RAB5IF,
RAB6A, RAB6D, RAB7A, RAB8A, RAB8B, RAB9A, RABEP1, RABEP2, RABGAP1, RABGAP1L, RABGAP1L-DT, RABGEF1, RABGGTA, RABGGTB, RABL2B, RABL3, RAC1, RAC3, RACGAP1, RACK1, RAD21, RAD21-AS1, RAD23A, RAD23B, RAD50,
RAD51, RAD51-AS1, RAD51B, RAD51C, RAD51D, RAD52, RAD54B, RAD54L, RAD9A, RAD9B, RADIL, RAE1, RAET1K, RAF1, RAG1, RAI14, RALB, RALBP1, RALGAPA1, RALGDS, RALGPS2, RALY, RAMAC, RAN, RANBP1,
RANBP9, RANGRF, RAP1A, RAP2A, RAP2B, RAPGEF1, RAPGEF3, RAPGEF6, RAPH1, RARA, RARS1, RASA3, RASAL2, RASAL2-AS1, RASGRP2, RASL11B, RASSF1, RASSF1-AS1, RASSF3, RASSF3-AS1, RASSF5, RASSF7, RASSF9, RB1CC1, RBAK,
RBAK-RBAKDN, RBBP4, RBBP5, RBBP6, RBCK1, RBFOX2, RBIS, RBKS, RBM10, RBM12B, RBM12B-DT, RBM14, RBM14-RBM4, RBM15, RBM15-AS1, RBM15B, RBM17, RBM18, RBM19, RBM25, RBM28, RBM3, RBM33, RBM33-DT, RBM34,
RBM39, RBM4, RBM45, RBM48, RBM4B, RBM5, RBM7, RBMS1, RBMS2, RBPJ, RBPMS, RBSN, RBX1, RCBTB1, RCBTB2, RCC2, RCC2-AS1, RCCD1, RCHY1, RCL1, RCN2, RCOR1, RCOR2, RCOR3, RDH10,
RDX, RECQL, REEP2, REEP3, REEP5, REEP6, REL, REL-DT, RELA, RELB, RELL1, RELL2, RELT, REPIN1, RER1, RERE, RESF1, REST, RETREG2, RETSAT, REV1, REV3L, REX1BD, REXO4, REXO5,
RF02164, RFC2, RFC4, RFESD, RFK, RFPL2, RFWD3, RFX1, RFX2, RFX3, RFX5, RFX5-AS1, RFX7, RFXANK, RGL2, RGMB, RGMB-AS1, RGP1, RGS14, RGS5, RGS9BP, RHBDD1, RHBDD2, RHBDD3, RHBDF1,
RHCE, RHNO1, RHOBTB1, RHOBTB2, RHOF, RHOQ, RHOT2, RHPN1-AS1, RHPN2, RIC8A, RIC8B, RICTOR, RIF1, RIGI, RILP, RIMKLB, RIMOC1, RIN1, RING1, RINT1, RIOK2, RIOK3, RIOX2, RIPK1, RIPK2,
RIPK4, RIT1, RITA1, RLF, RMDN1, RMDN2, RMDN3, RMI1, RMI2, RMND1, RMND5A, RMND5B, RMP24, RMP64, RN7SK, RN7SKP114, RN7SKP175, RN7SL160P, RN7SL2, RN7SL3, RN7SL382P, RN7SL521P, RN7SL525P, RN7SL653P, RN7SL688P,
RN7SL832P, RNA5SP146, RNA5SP155, RNA5SP283, RNA5SP456, RNASEH1, RNASEH1-DT, RNASEH2A, RNASEH2B, RNASEK, RNASEK-C17orf49, RNASET2, RND2, RNF10, RNF103, RNF103-CHMP3, RNF111, RNF114, RNF122, RNF123, RNF13, RNF130, RNF135, RNF138, RNF139,
RNF139-DT, RNF14, RNF141, RNF145, RNF146, RNF149, RNF150, RNF152, RNF166, RNF168, RNF170, RNF185, RNF19A, RNF19B, RNF2, RNF207, RNF213, RNF213-AS1, RNF214, RNF215, RNF216, RNF216P1, RNF220, RNF223, RNF227,
RNF24, RNF31, RNF32, RNF32-DT, RNF38, RNF41, RNF6, RNF7, RNFT1, RNFT1-DT, RNGTT, RNH1, RNU1-38P, RNU1-5P, RNU12, RNU2-37P, RNU2-4P, RNU4-1, RNU4-10P, RNU5A-1, RNU5D-1, RNU5E-4P, RNU6-1276P, RNU6-189P, RNU6-2,
RNU6-7, RNU6ATAC, RNU7-27P, RNVU1-21, RNVU1-27, RNVU1-28, RNVU1-2A, RNVU1-3, RNVU1-4, RO60, ROCK2, RORA, RORA-AS1, RP1, RP2, RP9P, RPA3, RPAIN, RPAP2, RPAP3, RPF2, RPGRIP1L, RPH3AL, RPL10, RPL10A,
RPL10P15, RPL13A, RPL13P5, RPL14, RPL21, RPL22, RPL23, RPL23A, RPL23AP82, RPL24, RPL26, RPL26L1, RPL26L1-AS1, RPL27, RPL27A, RPL28, RPL29, RPL3, RPL32P3, RPL35A, RPL36, RPL36A, RPL36A-HNRNPH2, RPL37A, RPL37A-DT,
RPL39L, RPL4, RPL41, RPL5, RPL6, RPL7, RPL7A, RPL7AP47, RPL9, RPLP0, RPLP0P2, RPLP2, RPP14, RPP30, RPP38, RPP38-DT, RPRD1A, RPRD1B, RPRD2, RPRM, RPS10, RPS10-NUDT3, RPS12, RPS14, RPS15,
RPS15A, RPS17, RPS18, RPS19, RPS2, RPS20, RPS24, RPS25, RPS26, RPS27A, RPS27L, RPS28, RPS29, RPS3, RPS3A, RPS4X, RPS4XP16, RPS6, RPS6KA2, RPS6KA3, RPS6KA4, RPS6KB2, RPS6KC1, RPS7, RPS8,
RPS9, RPSA, RPSAP31, RRAGC, RRAGC-DT, RRAS, RRAS2, RRBP1, RRM1, RRM2B, RRN3, RRN3P1, RRP1, RRP12, RRP15, RRP7BP, RRP8, RRP9, RSAD1, RSBN1, RSF1, RSL1D1, RSL24D1, RSPH1, RSPH14,
RSPH3, RSPO1, RSPO2, RSRC1, RTBDN, RTCA, RTEL1, RTEL1-TNFRSF6B, RTF2, RTKN, RTKN2, RTL10, RTL8A, RTL9, RTN2, RTN3, RTN4, RTN4RL1, RTN4RL2, RTRAF, RTTN, RUBCN, RUFY1, RUFY2, RUFY3,
RUFY4, RUNDC3A, RUSC1, RUSC1-AS1, RUSC2, RUSF1, RUSF1-DT, RUVBL1, RUVBL1-AS1, RUVBL2, RWDD1, RWDD2B, RWDD3, RWDD3-DT, RXRA, RXYLT1, S100A14, S100A2, S1PR2, SAAL1, SAC3D1, SACK1D, SAE1, SALL4, SAMD11,
SAMD4A, SAMD4B, SAMD8, SAMM50, SAMTOR, SAP30L, SAP30L-AS1, SAPCD2, SAR1A, SAR1B, SARDH, SARM1, SARS1, SASH1, SAT1, SAT1-DT, SAT2, SATB1, SATB2, SAXO2, SAYSD1, SBDS, SBDSP1, SBF2-AS1, SBNO1,
SBNO1-AS1, SBNO2, SCAANT1, SCAF11, SCAF4, SCAI, SCAMP1, SCAMP1-AS1, SCAMP5, SCAND1, SCAP, SCARB1, SCARNA16, SCARNA17, SCARNA2, SCD, SCD5, SCFD1, SCLT1, SCMH1-DT, SCN1B, SCN3B, SCNN1A, SCO1, SCO2,
SCP2, SCRIB, SCRN2, SCYL1, SCYL2, SCYL3, SDAD1, SDC1, SDCBP, SDCBP2-AS1, SDCCAG8, SDE2, SDF2L1, SDHA, SDHAF1, SDHAF3, SDHAP1, SDHB, SDHC, SDK1, SDR39U1, SDSL, SEC11A, SEC13, SEC14L1,
SEC16A, SEC22B, SEC22C, SEC23B, SEC24B, SEC24B-AS1, SEC24C, SEC61B, SEC62, SEC63, SECISBP2, SECISBP2L, SEH1L, SELENBP1, SELENOF, SELENOH, SELENOI, SELENOK, SELENOM, SELENOT, SELENOV, SEM1, SEMA3B, SEMA3C, SEMA3F,
SEMA4B, SEMA4C, SEMA4D, SEMA6A, SEMA6B, SENP5, SENP8, SEPTIN1, SEPTIN10, SEPTIN11, SEPTIN5, SEPTIN7, SEPTIN7-DT, SEPTIN7P9, SEPTIN9, SERAC1, SERGEF, SERINC5, SERP1, SERPINB6, SERPINB8, SERPINH1, SERPINI1, SERTAD3, SERTAD3-AS1,
SESN1, SESN2, SESTD1, SETBP1, SETD3, SETD5, SETD9, SETDB1, SETMAR, SETX, SEZ6L, SEZ6L2, SF3A1, SF3A3, SF3B1, SF3B2, SF3B3, SF3B4, SF3B6, SFI1, SFMBT1, SFRP4, SFSWAP, SFTA1P, SFXN2,
SFXN4, SFXN5, SGK1, SGK3, SGMS1, SGO1, SGO2, SGPL1, SGPP1, SGSH, SGSM1, SGSM3, SGTB, SH2B1, SH2D3C, SH2D5, SH2D6, SH3BGRL3, SH3BP2, SH3BP5, SH3BP5L, SH3GL1, SH3GLB1, SH3KBP1, SH3PXD2B,
SH3RF1, SHB, SHBG, SHC4, SHISA4, SHISA5, SHKBP1, SHMT1, SHOC2, SHPRH, SHROOM1, SHROOM3, SIAE, SIAH1, SIAH2, SIDT2, SIK2, SIK3, SINHCAF, SIPA1L1, SIRAL2, SIRT1, SIRT3, SIRT4, SIRT6,
SIVA1, SIX5, SKA3, SKI, SKIC2, SKIC8, SKIDA1, SLAIN1, SLBP, SLC10A7, SLC11A2, SLC12A2, SLC12A2-DT, SLC12A4, SLC12A5, SLC12A5-AS1, SLC12A9, SLC12A9-AS1, SLC16A1, SLC16A6, SLC16A7, SLC17A5, SLC19A1, SLC1A4, SLC1A5,
SLC1A6, SLC22A17, SLC22A23, SLC22A4, SLC22A5, SLC24A1, SLC25A1, SLC25A10, SLC25A12, SLC25A13, SLC25A14, SLC25A15, SLC25A16, SLC25A20, SLC25A21, SLC25A22, SLC25A23, SLC25A26, SLC25A27, SLC25A30, SLC25A33, SLC25A35, SLC25A37, SLC25A4, SLC25A42,
SLC25A44, SLC25A5, SLC25A5-AS1, SLC25A51, SLC25A6, SLC26A11, SLC26A2, SLC26A6, SLC26A7, SLC27A1, SLC27A4, SLC27A5, SLC29A1, SLC29A2, SLC29A3, SLC2A1, SLC2A1-DT, SLC2A11, SLC2A4, SLC2A6, SLC30A1, SLC30A4, SLC33A1, SLC33A2, SLC35A2,
SLC35A3, SLC35A4, SLC35B1, SLC35B2, SLC35B3, SLC35B4, SLC35C1, SLC35D1, SLC35D4, SLC35E1, SLC35E2B, SLC35E4, SLC35F2, SLC35F5, SLC35G1, SLC35H1, SLC36A1, SLC36A4, SLC37A1, SLC37A3, SLC37A4, SLC38A1, SLC38A11, SLC38A4-AS1, SLC38A6,
SLC38A7, SLC38A9, SLC39A10, SLC39A11, SLC39A3, SLC39A6, SLC39A7, SLC39A9, SLC41A2, SLC43A2, SLC44A1, SLC46A3, SLC48A1, SLC49A4, SLC4A1AP, SLC4A2, SLC4A5, SLC4A8, SLC4A8-AS1, SLC50A1, SLC5A3, SLC5A4-AS1, SLC60A1, SLC61A1, SLC66A3,
SLC6A11, SLC6A12, SLC6A12-AS1, SLC6A8, SLC71A2, SLC7A5, SLC7A6, SLC7A6OS, SLC7A7, SLC8B1, SLC9A1, SLC9A5, SLC9A6, SLC9A7, SLC9A8, SLC9B1, SLC9D1, SLCO4A1, SLF1, SLF2, SLMAP, SLTM, SLX4IP, SLX9, SMAD1,
SMAD2, SMAD3, SMAD4, SMAD5, SMAD6, SMAD7, SMAD9, SMAP2, SMARCA4, SMARCC1, SMARCC2, SMARCD2, SMARCD3, SMARCE1, SMC4, SMCO4, SMCR8, SMDT1, SMG1, SMG1P1, SMG1P3, SMG5, SMG6, SMG8, SMG9,
SMIM12, SMIM13, SMIM14, SMIM14-DT, SMIM15, SMIM2-AS1, SMIM20, SMIM26, SMIM7, SMKR1, SMNDC1, SMO, SMPD1, SMPD2, SMPD3, SMPD4, SMS, SMTN, SMU1, SNAI1, SNAI3, SNAP23, SNAP47, SNAPC2, SNAPC3,
SNCB, SND1, SNHG12, SNHG17, SNHG19, SNHG20, SNHG21, SNHG25, SNHG26, SNHG29, SNHG33, SNHG4, SNHG7, SNHG8, SNORA13, SNORA16A, SNORA21, SNORA24, SNORA24B, SNORA26, SNORA48, SNORA50C, SNORA57, SNORA78, SNORD101,
SNORD104, SNORD115-3, SNORD12C, SNORD13, SNORD15A, SNORD32A, SNORD33, SNORD34, SNORD42B, SNORD43, SNORD45C, SNORD46, SNORD54, SNORD55, SNORD60, SNORD95, SNRNP25, SNRNP35, SNRNP40, SNRNP70, SNRPA1, SNRPA1-DT, SNRPB, SNRPB2, SNRPC,
SNRPD1, SNRPD3, SNRPF, SNRPF-DT, SNTB2, SNUPN, SNX1, SNX10, SNX10-AS1, SNX13, SNX14, SNX18, SNX19, SNX2, SNX21, SNX25, SNX27, SNX3, SNX30, SNX30-DT, SNX33, SNX7, SNX8, SOAT1, SOCS2,
SOCS3, SOCS3-DT, SOCS4, SOD1, SOD2, SORBS3, SORCS2, SORD, SORL1, SOS1, SOS2, SOWAHC, SOX13, SOX2-OT, SOX5, SOX6, SP1, SP3, SP4, SP7, SPA17, SPACA5, SPACA6, SPAG1, SPAG16,
SPAG7, SPAG8, SPART, SPATA17, SPATA20, SPATA24, SPATA4, SPATA41, SPATA7, SPATC1L, SPATS2, SPATS2L, SPC24, SPCS1, SPCS3-AS1, SPECC1, SPECC1-DT, SPEF2, SPEG, SPEN, SPESP1, SPG21, SPHK1, SPHK2, SPICE1,
SPIDR, SPIN1, SPIN3, SPINDOC, SPIRE1, SPIRE2, SPMIP4, SPNS1, SPOCK1, SPOP, SPOPL, SPOUT1, SPPL2A, SPPL2C, SPPL3, SPRED2, SPRED3, SPRTN, SPRY1, SPRY2, SPRY4, SPRYD3, SPRYD4, SPRYD7, SPSB1,
SPTAN1, SPTBN4, SPTLC1, SPTLC2, SPTY2D1, SQLE, SQLE-DT, SQSTM1, SRA1, SRBD1, SRCAP, SRCIN1, SRD5A1, SRD5A3-AS1, SREBF1, SREBF2, SREK1IP1, SRF, SRFBP1, SRGAP1, SRGAP3, SRM, SRP14, SRP14-DT, SRP19,
SRP54, SRP72, SRP9, SRPRA, SRRD, SRRM1, SRRM2, SRRM3, SRRM5, SRRT, SRSF1, SRSF10, SRSF11, SRSF2, SRSF5, SRSF7, SRSF8, SRXN1, SS18, SS18L1, SSB, SSBP1, SSBP2, SSBP4, SSH2,
SSH3, SSNA1, SSR1, SSR4, SSR4P1, SSRP1, SSU72, SSU72-AS1, SSX2IP, ST20, ST20-MTHFS, ST3GAL1, ST3GAL2, ST3GAL4, ST3GAL5, ST3GAL6, ST6GAL1, ST6GALNAC6, ST7L, STAG2, STAM2, STAP2, STARD10, STARD3, STARD3NL,
STARD4, STARD9, STAT1, STAT3, STAT6, STAU1, STEEP1, STIMATE, STIMATE-MUSTN1, STIP1, STK11IP, STK16, STK17A, STK17B, STK24, STK26, STK3, STK32B, STK33, STK35, STK40, STKLD1, STMN1, STMN3, STMP1,
STN1, STOML1, STOML2, STON2, STOX1, STOX2, STPG1, STRADB, STRIP2, STRN, STRN3, STT3A, STT3A-AS1, STT3B, STUM, STX10, STX12, STX16, STX16-NPEPL1, STX18, STX18-AS1, STX3, STX5-DT, STX6, STXBP1,
STXBP5, STYK1, STYX, STYXL1, SUB1, SUCLG1, SUCLG2, SUCLG2-DT, SUGT1, SUGT1-DT, SUGT1P1, SUGT1P3, SUGT1P4-STRA6LP, SUGT1P4-STRA6LP-CCDC180, SUMO1, SUMO2, SUN2, SUOX, SUPT16H, SUPT20H, SUPT3H, SUPT4H1, SUPT5H, SUPT7L, SUPV3L1,
SURF4, SUSD6, SUV39H1, SVBP, SVIL, SWI5, SWSAP1, SYCE2, SYCE3, SYCP2, SYCP2L, SYDE1, SYDE2, SYF2, SYMPK, SYN1, SYN3, SYNC, SYNE2, SYNGAP1, SYNGR2, SYNJ2, SYNM, SYNRG, SYP,
SYPL2, SYS1, SYS1-DBNDD2, SYT14, SYT7, SYTL1, SZRD1, SZT2, TAB1, TAB3, TACO1, TADA3, TAF10, TAF13, TAF1A, TAF1A-AS1, TAF1B, TAF1C, TAF1D, TAF3, TAF4, TAF4B, TAF5, TAF5L, TAF6,
TAF8, TAFA2, TAFA5, TAFAZZIN, TAGLN2, TALDO1, TAMM41, TANC1, TANGO6, TAOK2, TAOK3, TAP1, TAP2, TAPT1, TAPT1-AS1, TARBP2, TARDBP, TARS1, TARS2, TAS1R1, TATDN2, TATDN3, TBC1D10B, TBC1D12, TBC1D13,
TBC1D14, TBC1D17, TBC1D19, TBC1D2, TBC1D20, TBC1D23, TBC1D25, TBC1D4, TBC1D5, TBC1D9B, TBCA, TBCB, TBCC, TBCCD1, TBCD, TBCEL, TBCK, TBKBP1, TBL1X, TBL1XR1, TBL3, TBP, TBPL1, TBX18, TBX3,
TBX6, TCAF1, TCAM1P, TCAP, TCEA1, TCEANC2, TCF12, TCF19, TCF25, TCF7, TCF7L2, TCHP, TCP11L1, TCTN1, TCTN3, TDP1, TDP2, TDRD3, TDRP, TEAD2, TEAD4, TEC, TECPR1, TECPR2, TEDC1,
TEDC2, TEFM, TEKT4P2, TENM3, TENT4A, TENT5B, TEPSIN, TERF2, TES, TESK1, TESMIN, TET1, TET2, TEX10, TEX14, TEX2, TEX261, TEX30, TEX38, TEX9, TFAM, TFAP2A, TFAP4, TFB2M, TFDP2,
TFEB, TFG, TFPT, TFR2, TGDS, TGFB1, TGFBR1, TGFBRAP1, TGIF1, TGIF2, TGOLN2, TGS1, THAP1, THAP10, THAP12, THAP4, THAP6, THAP7, THAP7-AS1, THBS3, THBS3-AS1, THBS4, THEM6, THNSL1, THOC1,
THOC5, THOC6, THRA, THRAP3, THSD4, THSD7A, THTPA, THUMPD1, THUMPD2, THUMPD3, THUMPD3-AS1, TIAM1, TICAM1, TICRR, TIFA, TIGAR, TIGD2, TIGD5, TIGD6, TIGD7, TIMCC, TIMM10, TIMM10B, TIMM13, TIMM22,
TIMM23, TIMM23B, TIMM29, TIMM44, TIMM50, TIMM8A, TIMMDC1, TINF2, TIPARP, TIPIN, TIRAP, TIRAP-AS1, TJAP1, TJP2, TJP3, TK1, TK2, TKT, TLCD2, TLCD3A, TLCD5, TLE1, TLE1-DT, TLE6, TLK1,
TLK2, TLL2, TLN1, TLN2, TLR5, TM4SF19-AS1, TM7SF3, TM9SF1, TM9SF2, TMA7, TMBIM1, TMBIM6, TMC4, TMC6, TMC7, TMCC1, TMCC1-DT, TMCO6, TMED10, TMED2, TMED4, TMED7, TMED7-TICAM2, TMEM100, TMEM101,
TMEM106C, TMEM109-DT, TMEM11, TMEM11-DT, TMEM116, TMEM120B, TMEM121, TMEM121B, TMEM123, TMEM123-DT, TMEM126A, TMEM126B, TMEM127, TMEM128, TMEM131, TMEM131L, TMEM132A, TMEM132B, TMEM135, TMEM138, TMEM141, TMEM144, TMEM145, TMEM147, TMEM147-AS1,
TMEM14A, TMEM14B, TMEM14B-DT, TMEM14C, TMEM150A, TMEM150C, TMEM164, TMEM165, TMEM167B, TMEM167B-DT, TMEM170A, TMEM175, TMEM177, TMEM179B, TMEM18, TMEM18-DT, TMEM181, TMEM184B, TMEM184C, TMEM185B, TMEM186, TMEM187, TMEM191A, TMEM191B, TMEM198B,
TMEM200B, TMEM201, TMEM203, TMEM205, TMEM208, TMEM209, TMEM216, TMEM218, TMEM222, TMEM230, TMEM234, TMEM237, TMEM242, TMEM245, TMEM248, TMEM254, TMEM256, TMEM259, TMEM26, TMEM260, TMEM267, TMEM272, TMEM30A-DT, TMEM33, TMEM35B,
TMEM38A, TMEM39A, TMEM39B, TMEM41A, TMEM43, TMEM45A, TMEM51, TMEM51-AS1, TMEM59, TMEM60, TMEM63A, TMEM63B, TMEM64, TMEM65, TMEM68, TMEM69, TMEM70, TMEM78, TMEM79, TMEM80, TMEM87A, TMEM87B, TMEM91, TMOD3, TMPOP2,
TMPPE, TMSB4XP4, TMT1B, TMTC1, TMTC4, TMX3, TNFAIP1, TNFAIP2, TNFAIP3, TNFRSF10B, TNFRSF10C, TNFRSF10D, TNFRSF21, TNFSF9, TNIP1, TNIP2, TNKS2, TNKS2-DT, TNNC2, TNNT1, TNPO1, TNRC18, TNRC6A, TNRC6C, TNS2,
TOB1, TOB1-AS1, TOB2, TOE1, TOLLIP, TOLLIP-DT, TOMM20, TOMM20L, TOMM22, TOMM5, TOMM7, TOMM70, TONSL, TOP1MT, TOP2A, TOP3A, TOP3B, TOP6BL, TOR1A, TOR1B, TOR2A, TOR3A, TOX4, TP53, TP53BP1,
TP53I11, TP53I13, TP53I3, TP53INP2, TP53TG1, TP53TG5, TPBG, TPCN1, TPD52, TPGS1, TPGS2, TPI1, TPK1, TPM2, TPM3, TPM4, TPP1, TPR, TPRA1, TPRG1L, TPST2, TPT1, TPTEP1, TRA2A, TRA2B,
TRABD, TRABD2B, TRAF1, TRAF3, TRAF3IP2-AS1, TRAF6, TRAF7, TRAK1, TRAK2, TRAM1, TRAM1L1, TRAM2, TRAM2-AS1, TRAPPC1, TRAPPC12, TRAPPC14, TRAPPC2B, TRAPPC2L, TRAPPC3, TRAPPC4, TRAPPC5, TRAPPC6A, TRAPPC6B, TRAPPC8, TRAPPC9,
TRBV14, TRDMT1, TRGV7, TRIAP1, TRIB1, TRIB3, TRIM13, TRIM2, TRIM26, TRIM27, TRIM28, TRIM3, TRIM32, TRIM4, TRIM44, TRIM45, TRIM46, TRIM52, TRIM65, TRIM67, TRIM69, TRIO, TRIOBP, TRIP10, TRIP12,
TRIP13, TRIP4, TRIQK, TRIR, TRIT1, TRMO, TRMT1, TRMT112, TRMT2A, TRMT5, TRMT6, TRMT61B, TRMU, TRNAU1AP, TRNP1, TRPC1, TRPC4, TRPC4AP, TRPM4, TRPV2, TRUB2, TSC1, TSC2, TSC22D1, TSC22D1-AS1,
TSC22D2, TSC22D4, TSEN2, TSEN34, TSFM, TSG101, TSGA10, TSKU, TSKU-AS1, TSLIG1, TSLIG3B, TSLIG3C, TSN, TSNARE1, TSPAN10, TSPAN12, TSPAN14, TSPAN31, TSPAN4, TSPAN6, TSPAN9, TSPO, TSPY26P, TSPYL2, TSR2,
TSSC4, TSSK3, TSTD3, TTBK1, TTBK2, TTC13, TTC17, TTC21A, TTC21B, TTC23L, TTC23L-AS1, TTC24, TTC27, TTC31, TTC32, TTC33, TTC39A, TTC39B, TTC39C-AS1, TTC4, TTC7A, TTC8, TTC9, TTC9-DT, TTC9C,
TTI1, TTI2, TTL, TTLL1, TTLL11, TTLL12, TTLL4, TTLL5, TTLL9, TTPA, TUBA1B, TUBA1C, TUBA4A, TUBB2A, TUBB4A, TUBB8, TUBE1, TUBG2, TUBGCP2, TUBGCP3, TUFM, TUFT1, TULP3, TULP4, TUSC1,
TUSC2, TUSC3, TUT1, TUT4, TUT7, TVP23B, TVP23C, TVP23C-CDRT4, TWF2-DT, TWNK, TXLNA, TXN, TXNDC11, TXNDC12, TXNDC17, TXNDC5, TXNDC9, TXNL1, TXNL4A, TXNL4B, TXNRD1, TXNRD2, TXNRD3, TYK2, TYMS,
TYW1, TYW2, TYW3, TYW5, U2AF1L4, U2AF2, U2SURP, U2SURP-AS1, UACA, UAP1, UBA2, UBA5, UBA52, UBAC2, UBAP2, UBASH3B, UBB, UBC, UBE2A, UBE2D1, UBE2D3, UBE2E3, UBE2F, UBE2F-SCLY, UBE2H,
UBE2I, UBE2J2, UBE2K, UBE2M, UBE2N, UBE2O, UBE2Q1, UBE2Q2P1, UBE2R2, UBE2T, UBE2V1P4, UBE2V2, UBE2W, UBE2Z, UBE3A, UBE3B, UBE4A, UBE4B, UBFD1, UBL4A, UBL7, UBL7-DT, UBN2, UBOX5, UBP1,
UBQLN2, UBQLN4, UBR1, UBR4, UBR7, UBTD1, UBTF, UBXN1, UBXN2A, UBXN2B, UBXN4, UBXN6, UBXN7, UCHL5, UEVLD, UFL1, UFM1, UFSP2, UGGT1, UGGT2, UGP2, UHRF2, UIMC1, ULBP1, ULBP3,
ULK2, ULK3, ULK4, UMODL1, UMPS, UNC119, UNC119B, UNC13B, UNC45A, UNC50, UNC5A, UNC5B, UNC79, UNC93B1, UNKL, UNKL-AS1, UPF1, UPF3A, UPF3B, UPP2, UPRT, UQCC2, UQCC3, UQCC4, UQCRC1,
UQCRC2, UQCRFS1-DT, URB1, URB2, URGCP, URGCP-MRPS24, URI1, USB1, USF2, USF3, USH1G, USHBP1, USO1, USP1, USP11, USP12, USP13, USP15, USP16, USP17L24, USP21, USP22, USP24, USP25, USP27X,
USP27X-DT, USP28, USP3, USP30, USP31, USP33, USP35, USP38, USP38-DT, USP39, USP4, USP40, USP42, USP43, USP45, USP46, USP46-DT, USP47, USP48, USP49, USP53, USP6NL, USP7, USP8, USPL1,
UST, UTP14A, UTP15, UTP18, UTP23, UTP25, UTP3, UTRN, UTS2B, UVSSA, UXS1, VAC14, VAMP1, VAMP4, VAMP7, VAMP8, VARS2, VASH1, VASP, VAT1L, VAV2, VAX2, VCF2, VCL, VCP,
VCPKMT, VDAC1, VDAC2, VDAC3, VEGFA, VEZF1, VEZT, VGF, VGLL4, VIM, VIPAS39, VIRMA, VIRMA-DT, VKORC1L1, VMA21, VMA22, VMAC, VMP1, VOPP1, VPS11, VPS13B, VPS13B-DT, VPS13D, VPS25, VPS26A,
VPS26B, VPS28, VPS29, VPS33A, VPS33B, VPS33B-DT, VPS35, VPS35L, VPS36, VPS37C, VPS37D, VPS41, VPS4A, VPS51, VPS52, VPS54, VPS72, VPS8, VPS9D1, VRK2, VRTN, VSIG10, VSIG10L, VSIR, VSNL1,
VSTM2L, VTA1, VTI1B, VTN, VTRNA1-1, WARS1, WARS2, WARS2-AS1, WASF2, WASHC2A, WASHC2C, WASHC2FP, WASHC3, WASHC5, WBP11, WBP2, WBP4, WDCP, WDFY1, WDFY2, WDHD1, WDPCP, WDR1, WDR11, WDR11-DT,
WDR12, WDR13, WDR19, WDR20, WDR24, WDR25, WDR27, WDR31, WDR36, WDR37, WDR43, WDR48, WDR53, WDR54, WDR7, WDR70, WDR75, WDR77, WDR81, WDR83, WDR83OS, WEE1, WEE2-AS1, WFS1, WHR1,
WIF1, WIPI2, WIZ, WNT2B, WRAP53, WRNIP1, WSB1, WSB2, WSCD1, WSCD2, WT1, WT1-AS, WTIP, WWC2, WWC2-AS2, WWC3, WWOX, WWP1, WWP2, WWTR1, WWTR1-AS1, XBP1, XIST, XK, XKR4,
XKR9, XPA, XPC, XPNPEP1, XPO1, XPO4, XPO5, XPO7, XRCC2, XRCC5, XRN1, XTBD1, XXYLT1, XYLB, YAF2, YAP1-DT, YBX3, YIF1B, YIPF2, YIPF6, YIPF7, YJU2, YJU2B, YKT6, YLPM1,
YME1L1, YPEL1, YPEL2, YPEL5, YTHDC1, YTHDC2, YTHDF2, YTHDF3, YWHAB, YWHAE, YWHAG, YWHAH, YWHAQ, YWHAZ, YY1, YY1AP1, Y_RNA, Z82244.2, Z93241.1, Z93930.2, Z94721.1, Z98752.4, Z99774.1, ZAR1L, ZBED3-AS1,
ZBED4, ZBED5, ZBED5-AS1, ZBED6, ZBED8, ZBTB1, ZBTB10, ZBTB11-AS1, ZBTB14, ZBTB18, ZBTB20, ZBTB25, ZBTB34, ZBTB35, ZBTB38, ZBTB39, ZBTB4, ZBTB40, ZBTB41, ZBTB42, ZBTB43, ZBTB48, ZBTB6, ZBTB8A, ZBTB9,
ZC2HC1A, ZC2HC1C, ZC3H10, ZC3H11A, ZC3H12C, ZC3H14, ZC3H15, ZC3H3, ZC3H6, ZC3H7A, ZC3H7B, ZC3H8, ZC3HAV1L, ZC3HC1, ZC4H2, ZCCHC10, ZCCHC17, ZCCHC2, ZCCHC4, ZCCHC7, ZCCHC8, ZCCHC9, ZCRB1, ZCWPW1, ZDBF2,
ZDHHC1, ZDHHC12, ZDHHC14, ZDHHC15, ZDHHC16, ZDHHC18, ZDHHC20, ZDHHC21, ZDHHC24, ZDHHC3, ZDHHC4, ZDHHC5, ZDHHC8BP, ZEB1, ZEB1-AS1, ZER1, ZFAND4, ZFAND5, ZFAND6, ZFAS1, ZFHX2, ZFP1, ZFP14, ZFP2, ZFP30,
ZFP36L1, ZFP36L2, ZFP37, ZFP62, ZFP69B, ZFP82, ZFP90, ZFPL1, ZFPM1, ZFR, ZFTA, ZFTRAF1, ZFX-AS1, ZFYVE1, ZFYVE16, ZFYVE26, ZGPAT, ZGRF1, ZHX1, ZHX1-C8orf76, ZIC3, ZKSCAN2, ZKSCAN3, ZKSCAN4, ZMAT1,
ZMAT2, ZMAT4, ZMIZ1, ZMIZ1-AS1, ZMIZ2, ZMPSTE24, ZMYM2, ZMYM3, ZMYM4, ZMYM5, ZMYND12, ZMYND15, ZNF10, ZNF106, ZNF112, ZNF114, ZNF140, ZNF143, ZNF143-AS1, ZNF148, ZNF154, ZNF16, ZNF160, ZNF165, ZNF180,
ZNF181, ZNF182, ZNF185, ZNF19, ZNF20, ZNF202, ZNF205, ZNF212, ZNF213-AS1, ZNF217, ZNF219, ZNF221, ZNF223, ZNF227, ZNF232, ZNF232-AS1, ZNF236, ZNF236-DT, ZNF239, ZNF24, ZNF248, ZNF25, ZNF25-DT, ZNF250, ZNF251,
ZNF252P, ZNF254, ZNF256, ZNF263, ZNF266, ZNF267, ZNF271P, ZNF276, ZNF280C, ZNF280D, ZNF282, ZNF284, ZNF286A, ZNF3, ZNF30, ZNF300, ZNF302, ZNF318, ZNF319, ZNF322, ZNF326, ZNF329, ZNF331, ZNF335, ZNF337-AS1,
ZNF33A, ZNF341-AS1, ZNF343, ZNF346, ZNF35, ZNF354A, ZNF354C, ZNF382, ZNF383, ZNF385A, ZNF391, ZNF394, ZNF395, ZNF397, ZNF398, ZNF408, ZNF410, ZNF416, ZNF417, ZNF418, ZNF420, ZNF423, ZNF425, ZNF429, ZNF43,
ZNF432, ZNF433-AS1, ZNF436, ZNF436-AS1, ZNF438, ZNF44, ZNF441, ZNF443, ZNF444, ZNF445, ZNF45, ZNF451, ZNF460, ZNF460-AS1, ZNF461, ZNF467, ZNF471, ZNF473-AS1, ZNF48, ZNF480, ZNF484, ZNF486, ZNF487, ZNF496, ZNF500,
ZNF502, ZNF503, ZNF503-AS2, ZNF510, ZNF511, ZNF511-PRAP1, ZNF517, ZNF518A, ZNF518B, ZNF521, ZNF529, ZNF529-AS1, ZNF540, ZNF543, ZNF546, ZNF547, ZNF548, ZNF549, ZNF554, ZNF558, ZNF561, ZNF561-AS1, ZNF564, ZNF568, ZNF569,
ZNF570, ZNF571, ZNF573, ZNF576, ZNF579, ZNF580, ZNF581, ZNF584, ZNF585B, ZNF586, ZNF587B, ZNF589, ZNF592, ZNF593, ZNF594, ZNF594-DT, ZNF596, ZNF598, ZNF609, ZNF613, ZNF614, ZNF619, ZNF621, ZNF623, ZNF627,
ZNF628, ZNF638, ZNF639, ZNF644, ZNF646, ZNF653, ZNF654, ZNF664, ZNF668, ZNF669, ZNF671, ZNF672, ZNF680, ZNF682, ZNF688, ZNF691, ZNF691-DT, ZNF692, ZNF699, ZNF7, ZNF704, ZNF709, ZNF717, ZNF721, ZNF737,
ZNF74, ZNF747, ZNF747-DT, ZNF749, ZNF75A, ZNF76, ZNF766, ZNF768, ZNF771, ZNF775, ZNF778, ZNF778-DT, ZNF781, ZNF782, ZNF786, ZNF787, ZNF79, ZNF790, ZNF790-AS1, ZNF793, ZNF793-AS1, ZNF8, ZNF8-DT, ZNF8-ERVK3-1, ZNF805,
ZNF813, ZNF814, ZNF816, ZNF816-ZNF321P, ZNF818P, ZNF821, ZNF823, ZNF829, ZNF83, ZNF833P, ZNF835, ZNF839, ZNF84, ZNF84-DT, ZNF841, ZNF843, ZNF852, ZNF875, ZNF879, ZNF891, ZNF892, ZNF91, ZNFX1, ZNHIT1, ZNHIT6,
ZNRD2, ZNRF1, ZRANB2, ZRANB2-DT, ZRSR2, ZSCAN1, ZSCAN16, ZSCAN16-AS1, ZSCAN2, ZSCAN21, ZSCAN22, ZSCAN23, ZSCAN25, ZSCAN26, ZSCAN30, ZSCAN31, ZSCAN5A, ZSCAN5A-AS1, ZSCAN9, ZSWIM5, ZW10, ZWILCH, ZYG11A, ZYG11B, ZYX,
ZZEF1, ZZZ3
